Liver Cirrhosis
Homo sapiens, miEAA, MNDR precursor

microRNAs (12):
- hsa-mir-124-2
- hsa-mir-203a
- hsa-mir-509-1
- hsa-mir-1972-1
- hsa-mir-151a
- hsa-mir-1184-1
- hsa-mir-664a
- hsa-mir-124-3
- hsa-mir-663a
- hsa-mir-371a
- hsa-mir-486-1
- hsa-mir-451a
